Disease: X-linked reticulate pigmentary disorder
Species: Caenorhabditis elegans
Database: Alliance of Genome Resources disease annotations
Description: A pigmentation disease characterized by early onset of recurrent respiratory infections, failure to thrive resulting from inflammatory gastroenteritis or colitis, and reticular pigmentation abnormalities of the skin in hemizygous males and only pigmentary abnormalities along the lines of Blaschko in heterozygous females that has material basis in mutation in the POLA1 gene on chromosome Xp22.1-p21.3.
Identifier: DOID:0111834
Synonyms: familial cutaneous amyloidosis; Partington disease; PDR; Pigmentary disorder, reticulate, with systemic manifestations, X-linked; reticulate pigmentary disorder with systemic manifestations; X-linked reticulate pigmentary disorder with systemic manifestations
Parent terms: is a X-linked monogenic disease; is a pigmentation disease; is a Familial Amyloidosis; is a Genetic Skin Diseases
Evidence codes: IEA electronic annotation

Associated genes (1):
- pola-1 (DNA polymerase): implicated via orthology, IEA based on POLA1 (Hsa)
